glycine transport
Xenopus tropicalis, Gene Ontology annotations

The directed movement of glycine, aminoethanoic acid, into, out of or within a cell, or between cells, by means of some agent such as a transporter or pore.

Identifier: GO:0015816
Parent terms: is a neutral amino acid transport; is a carboxylic acid transport; is a nitrogen compound transport
Child terms with annotated genes: glycine import across plasma membrane (7); glycine import into mitochondrion (1)
Aspect: biological process
Evidence codes: IBA biological aspect of ancestor; ISS sequence or structural similarity

Genes annotated directly (4):
- slc38a5 (solute carrier family 38 member 5): involved in, IBA
- slc6a17 (solute carrier family 6 member 17): involved in, IBA
- slc36a1 (solute carrier family 36 (proton/amino acid symporter), member 1): involved in, IBA
- slc32a1 (solute carrier family 32 member 1): acts upstream of or within, ISS

Further genes annotated to more specific terms (8):
slc6a14 slc6a7l slc6a14.2 slc25a38 slc6a20 slc6a5 slc6a9 slc6a7
